GO term: nucleoside triphosphate catabolic process
Species: Danio rerio
Database: Gene Ontology annotations
Description: The chemical reactions and pathways resulting in the breakdown of a nucleoside triphosphate, a compound consisting of a nucleobase linked to a deoxyribose or ribose sugar esterified with triphosphate on the sugar.
Identifier: GO:0009143
Synonyms: nucleoside triphosphate breakdown; nucleoside triphosphate catabolism; nucleoside triphosphate degradation
Parent terms: is a catabolic process; is a nucleoside triphosphate metabolic process
Aspect: biological process
Evidence codes: IEA electronic annotation

Genes annotated directly (1):
- itpa (inosine triphosphatase (nucleoside triphosphate pyrophosphatase)): involved in, IEA
